detoxification
Homo sapiens, Harmonizome dataset GO Biological Process Annotations 2015

Any process that reduces or removes the toxicity of a toxic substance. These may include transport of the toxic substance away from sensitive areas and to compartments or complexes whose purpose is sequestration of the toxic substance. (Gene Ontology, GO_0098754)

Link: http://amigo.geneontology.org/amigo/term/GO:0098754
Set type: biological process

Genes (12):
- ATP7A (ATPase copper transporting alpha)
- DLD (dihydrolipoamide dehydrogenase)
- GSR (glutathione-disulfide reductase)
- GSTM1 (glutathione S-transferase mu 1)
- GSTM2 (glutathione S-transferase mu 2)
- GSTM3 (glutathione S-transferase mu 3)
- MT1X (metallothionein 1X)
- MTARC1 (mitochondrial amidoxime reducing component 1)
- MTARC2 (mitochondrial amidoxime reducing component 2)
- PARK7 (Parkinsonism associated deglycase)
- SLC30A1 (solute carrier family 30 member 1)
- TXNRD2 (thioredoxin reductase 2)
